GP9 (Homo sapiens): relations recorded in curated interaction databases

GP9 interacts with ABCB6 (BioGRID) [PMID 33961781]; ABHD12 (BioGRID) [PMID 33961781]; ABHD3 (BioGRID) [PMID 33961781]; ADGRF1 (BioGRID) [PMID 33961781]; ADGRG1 (BioGRID) [PMID 33961781]; ADGRL1 (BioGRID) [PMID 33961781]; AGPAT2 (BioGRID) [PMID 33961781]; ALDH3B1 (BioGRID) [PMID 33961781]; ALG11 (BioGRID) [PMID 33961781]; APPBP2 (IntAct/BioGRID) [PMID 19060904]; ASIC1 (BioGRID) [PMID 33961781]; ATP13A2 (BioGRID) [PMID 33961781]; ATP13A3 (BioGRID) [PMID 33961781]; BSCL2 (BioGRID) [PMID 33961781]; CPT1A (BioGRID) [PMID 33961781]; CRK (IntAct) [PMID 17474147]; CUX1 (BioGRID) [PMID 33961781]; DHRS7B (BioGRID) [PMID 33961781]; DIPK1A (BioGRID) [PMID 33961781]; DIPK2A (BioGRID) [PMID 33961781]; DPY19L1 (BioGRID) [PMID 33961781]; DPY19L4 (BioGRID) [PMID 33961781]; EDEM3 (BioGRID) [PMID 33961781]; ENTPD4 (BioGRID) [PMID 33961781]; EPHA7 (BioGRID) [PMID 33961781].
GP9 interacts with ERMP1 (BioGRID) [PMID 33961781]; ESYT2 (BioGRID) [PMID 33961781]; EXTL3 (BioGRID) [PMID 33961781]; FAM234A (BioGRID) [PMID 33961781]; FKBP8 (BioGRID) [PMID 33961781]; FZD6 (BioGRID) [PMID 33961781]; GGCX (BioGRID) [PMID 33961781]; GLB1L2 (BioGRID) [PMID 33961781]; GLRB (BioGRID) [PMID 33961781]; GP1BA (IntAct/BioGRID/HPRD) [PMID 1730602, 2436691, 2557900, 7782333, 12693941, 18674540 and 2 more]; GP1BB (IntAct/HPRD) [PMID 1730602, 2557900, 7782333, 12036872, 18674540, 18789323]; GP5 (IntAct/HPRD) [PMID 1730602, 7782333]; GPAA1 (BioGRID) [PMID 33961781]; GPAT4 (BioGRID) [PMID 33961781]; GPX8 (BioGRID) [PMID 33961781]; GRAMD1A (BioGRID) [PMID 33961781]; HOXA1 (IntAct/BioGRID) [PMID 21516116, 25416956, 31515488]; ITFG1 (BioGRID) [PMID 33961781]; ITPRIPL2 (BioGRID) [PMID 33961781]; KCNN4 (BioGRID) [PMID 33961781]; LEMD3 (BioGRID) [PMID 33961781]; LMF1 (BioGRID) [PMID 33961781]; LRRC8A (BioGRID) [PMID 33961781]; LRRC8E (BioGRID) [PMID 33961781]; MAN1B1 (BioGRID) [PMID 33961781].
GP9 interacts with MIA2 (BioGRID) [PMID 33961781]; MYO19 (BioGRID) [PMID 33961781]; NPC1 (BioGRID) [PMID 33961781]; NUDT1 (BioGRID) [PMID 33961781]; PGAP4 (BioGRID) [PMID 33961781]; PIGK (BioGRID) [PMID 33961781]; PIGS (BioGRID) [PMID 33961781]; PIGT (BioGRID) [PMID 33961781]; RAD21 (BioGRID) [PMID 33961781]; RDH10 (BioGRID) [PMID 33961781]; RIGI (BioGRID) [PMID 32513696]; RUSF1 (BioGRID) [PMID 33961781]; SCAP (BioGRID) [PMID 33961781]; SCD5 (BioGRID) [PMID 33961781]; SCNN1A (BioGRID) [PMID 33961781]; SFXN2 (BioGRID) [PMID 33961781]; SFXN3 (BioGRID) [PMID 33961781]; SGPL1 (BioGRID) [PMID 33961781]; SLC12A7 (BioGRID) [PMID 33961781]; SLC25A40 (BioGRID) [PMID 33961781]; SLC27A4 (BioGRID) [PMID 33961781]; SLCO4A1 (BioGRID) [PMID 33961781]; SMAD1 (BioGRID) [PMID 33961781]; SPRY2 (IntAct/BioGRID) [PMID 25416956]; SREBF2 (BioGRID) [PMID 33961781].
GP9 interacts with SRPRA (BioGRID) [PMID 33961781]; SUN1 (BioGRID) [PMID 33961781]; SYNJ2BP (BioGRID) [PMID 33961781]; THEM6 (BioGRID) [PMID 33961781]; TM9SF2 (BioGRID) [PMID 33961781]; TM9SF4 (BioGRID) [PMID 33961781]; TMC6 (BioGRID) [PMID 33961781]; TMEM106B (BioGRID) [PMID 33961781]; TMEM106C (BioGRID) [PMID 33961781]; TMEM131L (BioGRID) [PMID 33961781]; TMEM201 (BioGRID) [PMID 33961781]; TMEM30A (BioGRID) [PMID 33961781]; TMEM39B (BioGRID) [PMID 33961781]; TMEM63B (BioGRID) [PMID 33961781]; TMEM67 (BioGRID) [PMID 33961781]; TNFSF14 (BioGRID) [PMID 33961781]; TUBA1A (BioGRID) [PMID 33961781]; TXNDC11 (BioGRID) [PMID 33961781]; VWF (HPRD) [PMID 2557900]; YME1L1 (BioGRID) [PMID 33961781].
GP9 is in a complex with FLNA (IntAct) [PMID 14681455, 16293600]; GP1BA (IntAct) [PMID 14681455, 16293600, 23336709, 25297919]; GP1BB (IntAct) [PMID 14681455, 16293600, 23336709, 25297919]; GP5 (IntAct) [PMID 14681455, 16293600, 23336709, 25297919].